hydrolase activity, acting on acid anhydrides, catalyzing transmembrane movement of substances (GO:0016820)
Saccharomyces cerevisiae, YeastEnrichr library GO Molecular Function 2018

Set type: genes annotated to a Gene Ontology molecular function

Genes (22):
ADP1, ATM1, AUS1, BCS1, BPT1, NFT1, PDR10, PDR11, PDR12, PDR15, PDR18, PDR5, PXA1, PXA2, SNQ2, STE6, VMR1, YBT1, YCF1, YKR104W, YOL075C, YOR1
